Organism: Macaca mulatta
Source: Gene Ontology annotations
Aspect: molecular function
Evidence codes: IEA electronic annotation

Genes annotated directly (1):
- ALG2 (ALG2 alpha-1,3/1,6-mannosyltransferase): enables, IEA

GO term: GDP-Man:Man(1)GlcNAc(2)-PP-Dol alpha-1,3-mannosyltransferase activity
Catalysis of the reaction: a beta-D-Man-(1->4)-beta-D-GlcNAc-(1->4)-alpha-D-GlcNAc-diphospho-di-trans,poly-cis-dolichol + GDP-alpha-D-mannose = an alpha-D-Man-(1->3)-beta-D-Man-(1->4)-beta-D-GlcNAc-(1->4)-alpha-D-GlcNAc-diphospho-di-trans,poly-cis-dolichol + GDP + H+.
Identifier: GO:0004378
Synonyms: GDP-D-mannose:D-Man-beta-(1->4)-D-GlcNAc-beta-(1->4)-D-GlcNAc-diphosphodolichol 3-alpha-mannosyltransferase activity
Parent terms: is a alpha-1,3-mannosyltransferase activity; is a GlcNAc(2)-PP-Dol mannosyltransferase activity
